Organism: Homo sapiens
Source: miEAA, miRTarBase mature

microRNAs (17):
- hsa-miR-6812-5p
- hsa-miR-4651
- hsa-miR-6747-5p
- hsa-miR-4664-5p
- hsa-miR-375-3p
- hsa-miR-8485
- hsa-miR-26b-5p
- hsa-miR-6737-5p
- hsa-miR-124-3p
- hsa-miR-329-3p
- hsa-miR-342-3p
- hsa-miR-608
- hsa-miR-6819-5p
- hsa-miR-362-3p
- hsa-miR-342-5p
- hsa-miR-7155-5p
- hsa-miR-377-3p

microRNA set: CRLF1
